Organism: Caenorhabditis elegans
Source: WormBase phenotype annotations

Genes whose perturbation gives this phenotype (5):
- cnx-1 (Calnexin): (allele) WBPaper00026928
- cwn-1 (Protein Wnt-1): (allele) WB:WBVar00089231
- gad-1 (Gastrulation defective protein 1): (allele) WBPaper00003128
- glp-1 (glp-1/Notch intracellular domain): (allele) WBPaper00001007
- ints-6 (VWFA domain-containing protein): (RNAi) WBPaper00028418

Phenotype: embryo disorganized
Embryos fail to be organized in the same manner as observed in control animals.
Identifier: WBPhenotype:0000286
Parent terms: is a embryonic development variant
